Organism: Homo sapiens
Source: Gene Ontology annotations
Aspect: biological process
Evidence codes: IEA electronic annotation; ISS sequence or structural similarity

Genes annotated directly (1):
- IKZF3 (IKAROS family zinc finger 3): involved in, ISS; IEA

Further genes annotated to more specific terms (192):
RHOH, PSMB10, PSMA7, SH3RF1, SHH, INHBA, ACTL6B, PSMB3, JUNB, FANCA, HLA-G, ZMIZ1, HLA-DRA, IRF4, IL4I1, VSIR, FOXN1, TESPA1, TNFSF18, IL10, ZBTB16, DDRGK1, RARA, PSMB1, CR1,
SART1, CD69, SLC4A2, INHA, METTL3, SMAD7, KLHL25, SMARCC1, TMEM131L, ACTB, ZFP36L2, BTK, IL7, ZBTB1, NFKBIZ, SOX12, BATF, NKAP, PHF10, ACTL6A, PIK3R6, FOXP3, CLPTM1, LILRB4, ZNF683,
PSMA4, NFKBID, SOCS5, AP3B1, GAS6, SMARCA4, HMGB1, CD46, PCK1, SOX4, BCL6, BRD4, SOX13, RAG2, ZFP36L1, MIR21, IL36B, GLI3, ZBTB7B, TNFSF9, CDKN2A, IL23R, PBRM1, PSMB9, IL4,
BRD7, PSMA1, PSMB2, ID2, CD27, KAT5, SMARCD2, RASGRP1, ARID2, XRCC6, AMBRA1, SYK, LILRB2, ASCL2, PTPN2, MIR17HG, STAT5A, OPA1, SOD1, TCF7, IL27, ZC3H12A, NCKAP1L, CD86, IFNB1,
TOX, TGFB1, JAK3, HLA-DRB1, KAT2A, METTL14, KCNK18, CCR2, EP300, FOXO3, AXL, ZAP70, PSMB8, SMARCC2, SMARCA2, RAG1, BMP4, ZC3H8, PSMA6, ANXA1, NLRP3, SLAMF8, NFAM1, SOCS1, IHH,
MMP14, PSMA2, LGALS1, LAG3, MDK, MIR30B, TLR9, LEF1, CBFB, TGFBR2, RC3H1, RUNX3, CD2, IL12RB1, IL23A, CD80, GATA3, FOXJ1, CAMK4, IL7R, IFNL1, SMARCD3, PSG9, IL2, IRF1,
PRKDC, PCID2, CRTAM, IL2RA, RUNX1, PSMB4, CTLA4, RHOA, BRD2, FCRL3, PSMA3, GPR65, SPINK5, PNP, PRKCZ, MALT1, SMARCB1, CCL19, ABL1, SMARCD1, SMARCE1, DUSP10, INPP5D, LOXL3, TBX21,
VNN1, PSMA5, ARID1B, IL2RG, GLI2, ADAM8, PRDM1, PRELID1, SFRP1, IFNA2, RC3H2, IL18, SPI1, ARID1A, XBP1, IL12B, TNFSF4

GO term: regulation of lymphocyte differentiation
Any process that modulates the frequency, rate or extent of lymphocyte differentiation.
Identifier: GO:0045619
Parent terms: is a regulation of lymphocyte activation; is a regulation of leukocyte differentiation
Regulates: regulates lymphocyte differentiation
Child terms with annotated genes: regulation of natural killer cell differentiation (6); regulation of B cell differentiation (26); regulation of T cell differentiation (169); negative regulation of lymphocyte differentiation (62); positive regulation of lymphocyte differentiation (114)
